18277965-Table5
Homo sapiens, Harmonizome dataset GeneSigDB Published Gene Signatures

Study: PMID:18277965
Link: http://genesigdb.org/genesigdb/signaturedetail.jsp?signatureId=18277965-Table5
Set type: PubMedID
Association: gene-PubMedID associations by PubMedID of publication reporting gene signature
Measurement: association by data aggregation

Genes (36):
ADM, ARID4B, ASH1L, BMAL1, C1RL, C1S, C3AR1, CCT3, CD163, CD4, CDKN1B, DTX4, GNPAT, IFITM1, IQGAP3, IRF7, KLRK1, LBR, LDHA, MRPL55, MS4A4A, MS4A6A, MS4A6E, MS4A7, NAXE,
NEK2, PYGO2, SAA1, SAA4, SCAMP3, SERPING1, SMPD1, SMYD2, TBCE, TRIM22, UBE2L6
